GO term: Fc-gamma receptor signaling pathway involved in phagocytosis
Species: Rattus norvegicus
Database: Gene Ontology annotations
Description: An Fc-gamma receptor signaling pathway that contributes to the endocytic engulfment of external particulate material by phagocytes.
Identifier: GO:0038096
Synonyms: Fc gamma receptor-dependent phagocytosis; Fc-gamma receptor signalling pathway involved in phagocytosis; Fcgamma receptor-mediated phagocytosis; IgG-mediated phagocytosis
Parent terms: is a Fc receptor mediated stimulatory signaling pathway; is a Fc-gamma receptor signaling pathway; part of phagocytosis
Aspect: biological process
Evidence codes: IEA electronic annotation; ISO sequence orthology

Genes annotated directly (4):
- Nos2 (nitric oxide synthase 2): involved in, ISO
- Myo1g (myosin IG): involved in, IEA; ISO
- Ifng (interferon gamma): involved in, ISO
- Fcer2 (Fc epsilon receptor II): involved in, ISO
